# betaine-aldehyde dehydrogenase (NAD+) activity

Organism: Canis lupus familiaris
Source: Gene Ontology annotations
Aspect: molecular function
Evidence codes: IEA electronic annotation

Catalysis of the reaction: betaine aldehyde + NAD+ + H2O = betaine + NADH + H+.

Genes annotated directly (1):
- ALDH7A1 (aldehyde dehydrogenase 7 family member A1): enables, IEA

Identifier: GO:0008802
Parent terms: is a aldehyde dehydrogenase (NAD+) activity
